Relations of Homo sapiens CPXM1 in MSigDB transcription factor motif sets, through Pathway Commons

CPXM1 has its expression controlled by ELF2; ETS1; MAFG; NFE2L1; SP1.